# decreased punctate nuclear protein localization

Organism: Schizosaccharomyces pombe
Source: PomBase single-locus phenotype annotations

A cell phenotype in which a protein that is normally localized to discrete regions in the nucleus, visible as foci or dots by microscopy, is abnormally localized such that fewer dots are observed than in normal (wild type) cells.

Genes whose perturbation gives this phenotype (8):
- ask1 (DASH complex subunit Ask1): ask1delta (deletion, microscopy) PMID:16079915
- brc1 (BRCT domain protein Brc1): brc1-T643A (amino_acid_mutation, Not assayed or wild type, microscopy) PMID:30348841
- clr4 (histone lysine H3-K9 methyltransferase (Suv39) Clr4): clr4delta (deletion, microscopy) PMID:20661445; clr4delta (deletion, microscopy) PMID:18761674
- dad1 (DASH complex subunit Dad1): dad1delta (deletion, microscopy) PMID:16079915
- duo1 (DASH complex subunit Duo1): duo1delta (deletion, microscopy) PMID:16079915
- pcf1 (histone H3-H4 chaperone, CAF assembly factor (CAF-1) complex subunit A Pcf1): pcf1-PIPmut (amino_acid_mutation, Not assayed or wild type, microscopy) PMID:38376141; pcf1delta (deletion, microscopy) PMID:18761674; pcf1-KER* (amino_acid_mutation, Not assayed or wild type, microscopy) PMID:38376141
- pol1 (DNA-directed DNA polymerase alpha catalytic subunit POL1): swi7-H4 (unknown, Not assayed or wild type, microscopy) PMID:11581276
- spc34 (DASH complex subunit Spc34): spc34delta (deletion, microscopy) PMID:16079915

Further genes annotated to more specific terms (13):
- cdc20 (DNA polymerase epsilon catalytic subunit Cdc20)
- crb2 (DNA repair protein)
- erh1 (protein erh1)
- mdb1 (BRCT domain protein Mdb1)
- mmi1 (YTH family RNA-binding protein Mmi1)
- nse6 (Smc5-6 complex non-SMC subunit Nse6)
- pdp1 (PWWP domain protein Pdp1)
- rad3 (ATR checkpoint kinase Rad3)
- rad4 (BRCT domain protein Rad4)
- raf1 (CLRC ubiquitin ligase complex WD repeat subunit Raf1/Dos1)
- raf2 (CLRC ubiquitin ligase complex subunit Raf2)
- rik1 (CLRC ubiquitin ligase complex WD repeat protein Rik1)
- swi6 (heterochromatin (HP1) family chromodomain protein Swi6)

Identifier: FYPO:0002624
Synonyms: decreased punctate nuclear protein localisation; decreased punctate nuclear protein localization during vegetative growth; reduced punctate nuclear protein localization
Parent terms: is a mislocalized protein during vegetative growth
Child terms with annotated genes: decreased punctate nuclear protein localization during cellular response to ionizing radiation (5); loss of punctate nuclear protein localization (14)
